Organism: Rattus norvegicus
Source: miRDB v6.0
Method: targets predicted by MirTarget, scored from 50 to 100; a score above 80 is most likely real

Predicted targets, score 80 to 90 (2):
- C5h8orf34 (similar to human chromosome 8 open reading frame 34)
- Aftph (aftiphilin)

microRNA: rno-miR-3546
